Organism: Mus musculus (genes given as human orthologs)
Source: Harmonizome dataset MPO Gene-Phenotype Associations
Set type: phenotype
Association: gene-phenotype associations from phenotyping studies of knockout mice
Measurement: association by various assays depending on phenotype

Genes (65):
CLIP2, DHCR7, RB1, EMX2, HSF2, NFIA, FOXC1, PFDN5, LBR, FUZ, AK8, ULK4, NAPA, HTT, MAPK8IP3, MYH10, RND3, PKD1, HSF1, MYCBP2, JAM3, CDK5R1, TP73, FZD3, POMGNT1,
COL18A1, NFIX, SPEF2, MSX1, DNAI1, SPAG6, OPHN1, TMEM67, L1CAM, NCOR1, ZIC5, SLX4, DPCD, MSI1, FOXJ1, HYDIN, PSEN1, NEK1, TAL2, MARCKS, FKRP, MBOAT7, DLG5, ATXN1, CELSR2,
BBS1, RPGRIP1L, SPTAN1, NCOA6, ARHGAP5, NME7, ATAT1, MDM4, LLGL1, PPARD, CHD7, ZNF423, E2F5, GDF7, TP53BP2

Gene set: dilated brain ventricles
the luminal space of one or more of the four communicating cavities within the brain that are continuous with the central canal of the spinal cord is increased in volume or area, usually with an increase in contained fluid (Mammalian Phenotype Ontology, MP_0012676)
Link: http://www.informatics.jax.org/searches/Phat.cgi?id=MP:0012676
